Organism: Mus musculus
Source: Gene Ontology annotations
Aspect: molecular function
Evidence codes: IBA biological aspect of ancestor; IDA direct assay; IEA electronic annotation; ISO sequence orthology; ISS sequence or structural similarity

Genes annotated directly (13):
- Hsp90ab1 (heat shock protein 90 alpha (cytosolic), class B member 1): enables, ISS; IEA; ISO
- Cer1 (cerberus 1, DAN family BMP antagonist): enables, IDA (has input Bmp4; part of negative regulation of BMP signaling pathway) PMID:10748465; IEA; ISO
- Nbl1 (NBL1, DAN family BMP antagonist): enables, IDA (part of negative regulation of BMP signaling pathway; has input Bmp2) PMID:9660951
- Nrros (negative regulator of reactive oxygen species): enables, IDA (has input Tgfb1) PMID:29909984
- Dand5 (DAN domain family member 5, BMP antagonist): enables, IDA (has input Nodal; part of negative regulation of nodal signaling pathway) PMID:15466485
- Ltbp1 (latent transforming growth factor beta binding protein 1): enables, ISS; IEA; ISO
- Tmeff1 (transmembrane protein with EGF-like and two follistatin-like domains 1): enables, ISS; IBA; IEA; ISO
- Lgals3 (lectin, galactose binding, soluble 3): enables, ISO
- Grem1 (gremlin 1, DAN family BMP antagonist): enables, IEA; ISO
- Igfbp2 (insulin-like growth factor binding protein 2): enables, IEA; ISO
- Crhbp (corticotropin releasing hormone binding protein): enables, IDA (has input Crh; part of negative regulation of corticotropin secretion) PMID:27641503; IDA (has input Crh; part of negative regulation of corticotropin secretion) PMID:7556876; IEA; ISO
- Lrrc32 (leucine rich repeat containing 32): enables, IEA; ISO
- Nog (noggin): enables, IBA; IEA; ISO

GO term: receptor ligand inhibitor activity
Binds to and decreases the activity of the ligand of a signaling receptor.
Identifier: GO:0141069
Synonyms: signaling receptor ligand inhibitor activity
Parent terms: is a molecular function inhibitor activity
